AADN04001939.1
Gallus gallus, miEAA, miRBase Chromosomes mature

microRNAs (2):
gga-miR-7478-5p, gga-miR-7478-3p
